Organism: Sus scrofa
Source: Gene Ontology annotations
Aspect: molecular function
Evidence codes: IEA electronic annotation

Genes annotated directly (1):
- SLC46A1 (solute carrier family 46 member 1): enables, IEA

GO term: folic acid:proton symporter activity
Enables the transfer of a solute or solutes from one side of a membrane to the other according to the reaction: folic acid(out) + H+(out) = folic acid(in) + H+(in). The main folic acid symporter is the Proton-Coupled Folate Transporter (PCFT/SLC46A1), which has similar affinity for transport of reduced folates (5-methyl THF, 5-formyl THF) and folic acid.
Identifier: GO:0140211
Parent terms: is a folic acid transmembrane transporter activity; is a solute:proton symporter activity
